Organism: Dictyostelium discoideum
Source: Gene Ontology annotations
Aspect: cellular component
Evidence codes: IBA biological aspect of ancestor; IDA direct assay; IEA electronic annotation; ISS sequence or structural similarity

Genes annotated directly (22):
- abpD (actin binding protein D): located in, IDA PMID:18266910; IEA
- acrA (adenylate cyclase): located in, IDA PMID:20966074
- aurK (Aurora family protein kinase): located in, IDA (part of mitotic interphase) PMID:39329697
- cenB (hypothetical protein): located in, IDA PMID:19465563
- DDB_G0274715 (hypothetical protein): is active in, IBA | located in, IEA
- DDB_G0278115 (DUF829 family protein): located in, IDA PMID:24036346
- DDB_G0289429 (hypothetical protein): located in, IEA | part of, IDA PMID:19466752
- dhkK (HisK family protein kinase): located in, IDA PMID:16473345
- ebp (hypothetical protein): located in, ISS
- fhkA (FHA domain-containing protein): located in, IDA (existence overlaps mitotic cell cycle) PMID:23587254
- grlA (G-protein-coupled receptor family 3 protein 1): located in, IDA PMID:17950724
- ipo13A (importin 13): is active in, IBA | located in, IEA
- ipo13B (importin 13): is active in, IBA | located in, IEA
- kif9 (kinesin family member 9): located in, IDA PMID:23161062
- numA (calmodulin-binding protein): located in, IDA (existence starts and ends during mitotic metaphase) PMID:21327858
- nutf2: located in, ISS; IEA
- psenB (peptidase A22 family protein): located in, IDA PMID:24463814
- racH (Rho GTPase): part of, IDA PMID:17004322
- sun1 (SUN domain-containing protein 1): is active in, IDA PMID:18266910; IDA PMID:23161062; IBA | located in, IEA
- tnpo (hypothetical protein): located in, ISS; IEA
- xpo5 (armadillo-like helical domain-containing protein): located in, ISS
- xpot (armadillo-like helical domain-containing protein): located in, ISS

Genes annotated directly: located in, IEA (8):
- DDB_G0273595 (hypothetical protein)
- DDB_G0273149 (hypothetical protein)
- nup93 (nucleoporin 93)
- grlJ (G-protein-coupled receptor family 3 protein 9)
- DDB_G0293138 (hypothetical protein)
- nup155 (nucleoporin 155)
- DDB_G0277257 (hypothetical protein)
- DDB_G0272318 (hypothetical protein)

Genes annotated directly: is active in, IBA (11):
DDB_G0279693, DDB_G0269860, cnrP, vps60, vps32, DDB_G0283745, DDB_G0277133, mad1, DDB_G0291838, DDB_G0290291, vps20

Further genes annotated to more specific terms (44):
DDB_G0267918, DDB_G0268246, DDB_G0269502, DDB_G0272200, DDB_G0272294, DDB_G0273285, DDB_G0273795, DDB_G0274915, DDB_G0276109, DDB_G0276779, DDB_G0277787, DDB_G0278271, DDB_G0279039, DDB_G0279045, DDB_G0279251, DDB_G0279765, DDB_G0281367, DDB_G0284355, DDB_G0287165, DDB_G0288073, DDB_G0288111, DDB_G0289573, DDB_G0292450, DDB_G0293534, DDB_G0293878,
erg24, kif7, nup107, nup133, nup210, nup43, nup54, nup62, nup85, nup98, rae1, ranA, ranB, ranbp1, sec13, sun2, tmem120, xpo4, xpo7

GO term: nuclear envelope
The double lipid bilayer that encloses the nucleus, separating its contents from the cytoplasm. It consists of an inner and outer nuclear membrane, with an intermembrane space (20-40 nm wide, also called the perinuclear space) between them. The envelope is supported by the nuclear lamina and contains nuclear pore complexes, which regulate molecular transport.
Identifier: GO:0005635
Parent terms: is a organelle envelope; part of nucleus; part of endomembrane system
Child terms with annotated genes: nuclear pore (40); nuclear lamina (2); nuclear membrane (22)
